cortisol biosynthetic process
Sus scrofa, Gene Ontology annotations

The chemical reactions and pathways resulting in the formation of cortisol, the steroid hormone 11-beta-17,21-trihydroxypregn-4-ene-3,20-dione. Cortisol is synthesized from cholesterol in the adrenal gland and controls carbohydrate, fat and protein metabolism and has anti-inflammatory properties.

Identifier: GO:0034651
Synonyms: cortisol biosynthesis; cortisol formation; cortisol synthesis
Parent terms: is a glucocorticoid biosynthetic process; is a primary alcohol biosynthetic process; is a cortisol metabolic process; is a ketone biosynthetic process; is a olefinic compound biosynthetic process; is a tertiary alcohol biosynthetic process
Aspect: biological process
Evidence codes: IEA electronic annotation

Genes annotated directly (2):
- CACNA1H (calcium voltage-gated channel subunit alpha1 H): involved in, IEA
- CYP17A1 (cytochrome P450 family 17 subfamily A member 1): involved in, IEA
